MLXIP (MLX interacting protein) (part 5 of 5)
Homo sapiens, GTRD 20.06

Method: at least one ChIP-seq meta-cluster of the factor in the promoter, -1000 to +100 bp from the transcription start site

Bound genes, continued:
ENSG00000279683, RPL26L1, H4C3, CFAP58, GNB1-DT, ENSG00000259239, MAP3K1, UNK, TRIM46, SCAI, PDZD9, GJA1, NDUFA8, DENND6B, ENSG00000148362, TTLL7, AC011337.1, AC015726.1, AC024575.1, M6PR, AC002310.4, IFNAR2, DLG2, PREP, ACTG1,
MIR6790, COL25A1-DT, FAM86EP, ENSG00000255921, CCZ1, RUMY1, RABL3, PPP4R3B, AL008718.2, HAGH, ETAA1, TYW3, AC087521.3, SLC7A2, MEX3B, CLK2, ZC3H18, ETFDH, ATF4, COMT, ACSS3, TMEM100, HK2, ISG20L2, ENSG00000272677,
IRX5, ENSG00000254779, RRM1, EHBP1L1, AQP5-AS1, CIAO3, EIF5A, GGA2, MIR4466, BAALC, EEF1B2, DDI2, AP1G1, DGAT2-DT, RCAN3, TMEM115, CLDN12, ENSG00000257327, SAMHD1, SCLY, RILP, AC145423.3, FCSK, AC009126.1, CACNB1,
LIMS2, ENSG00000258790, WDR45, IPO11, RASAL2, SLC19A3, CNNM3, PXMP4, RAD9A, ENSG00000216775, ENSG00000228327, ING3, CUL1, LOC124901582, AP3B1, BEX4, AL138831.2, TMEM14B-DT, ACP3, NFKB2, CCND3, AK3, AC022916.4, JAM2, RPL34,
ENSG00000267268, CYB5D1, LINC00601, HTR7P1, EIF1AX, SERPINB6, LINC01239, BTAF1, KLHDC2, SMAP1, POP7, AC022778.1, STEAP4, MRPL34, ACTR1A, SLC36A4, MPDU1, AP001046.1, NUP58, MIR7974, MAP1B, LINC01664, SLC38A7, SRXN1, AC018521.3,
ILF3-DT, NRAL, ETS2, SH3BGRL3, EVI2A, MEX3C, ENSG00000249820, SLC2A1, TNKS2-DT, TTC38, IFRD1, TAF12, DTD2, TBC1D8, CYTH1, ACAD10, CCDC7, ENSG00000250600, FAM162A, CROT, TRADD, ISCU, CAMSAP2, USB1, ZDHHC24,
DUS4L, WARS2, NSUN4, ENSG00000230658, CCDC32, CYB5D2, MICOS13, ENSG00000254692, FAH, RAB5C, FOXM1, INPP4A, CFL1P1, CHCHD4, KBTBD6-DT, SIX5, SRSF11, AC093249.2, TRBV12-4, UBE2D3, RAB30, SH2B1, RPL15, MTSS2, CCNB3,
LOC105376892, PHF23, ZNF564, PCNP, BLOC1S5, AC025048.1, ZNF511-PRAP1, DPH1, BAD, SEPTIN6, PI4KB, INHBE, CRYBG1, B3GALT9, ARPP21-AS1, SNX1, THRAP3, SLC25A26, NAA10, PHYHIP, SPATA13, ENSG00000159239, MRO, SQOR, ENSG00000259717,
SMG7-AS1, AL020997.2, ENSG00000228242, ISCA2, ENSG00000204709, DCK, ZNF787, CRMP1, TRMT2A, ENSG00000250629, EGLN2, C1QTNF6, RNU2-2, PRKRIP1, AC015813.4, ATAD3A, DAB2, VGLL4, CSF1, EVPLL, OR10J6P, ENSG00000251151, MTMR1, GBE1, ZBTB7C,
PTPN11, USP16, AP002358.1, SCML2, SNORD114-29, ENSG00000240050, BBS2, CHTOP, UBE2S, DHTKD1, REEP5, ELAVL1, CRADD, MRPL32, NOMO3, PMS2P4, PIM2, RUFY2, TRIP6, TMEM69, MEG3, KRT16, MGC27382, FAM66C, ICMT-DT,
KIFC1, AC025437.4, PELO, ENSG00000228274, ENSG00000226570, MICU3, SRD5A3, NAGK, KCNJ2-AS1, DYNLL2, RANBP6, PNMA1, FAM86C2P, ACTG1P25, NEK11, WDR70, AL353651.1, KDM2B, PNKP, UTP15, PSMD2, AL352979.2, AL392046.1, RN7SL521P, ENSG00000269514,
ENSG00000243304, LOC124904522, MZT1, SIRT2, ENSG00000248503, SASH1, SPATA33, EEF2, UBB, AL606468.1, ZNF419, YPEL4, STK4, PRKCE, TSPYL1, PTPN23-DT, ENSG00000260274, PIEZO1, TRIM28, ENSG00000279164, USO1, ENSG00000260669, LMBR1, ZFP1, AC018926.1,
AP001160.3, OXSR1, C8orf82, CEMIP2, EIF3D, FBXL14, ENSG00000250195, CNPY2, ENSG00000249237, NARS1, LOC101927572, PRMT2, ENSG00000205056, AC037486.1, CD58, FANCG, OPA3, LINC02168, SLC9A3-OT1, ERCC6L2, SDCBP2-AS1, GFAP, ENSG00000255508, AC002470.1, GPANK1,
DONSON, MRGPRF, SDCBP, PRKAR2A-AS1, SMIM12, SEPHS1, PPP1R12B, QTMAN, AC079305.1, NDUFV3, CERS6, MIR4435-2HG, GAS7, SLC25A33, HPGD, HTD2, RBM20, MKRN1, FOSL1, LINC01140, PPP1R37, H2BC3, OPLAH, PTAR1, MRPL33,
DHRS12, RPS5, ENSG00000253186, TXNRD3, CCSAP, AKT1, AC006238.1, HIPK3, GEN1, Z82244.2, ENSG00000279865, NCBP2AS2, BRINP1, LZIC, ENSG00000242915, IQCH, NUDCD2, BPNT2, AC126763.1, KDM8, STIM2, NSUN5, GRAMD2B, ENSG00000256837, RPA3,
ENSG00000245904, DICER1-AS1, MIR3180-5, JSRP1, ENSG00000279988, RRP1, LIN9, ACBD5, FMC1-LUC7L2, ZSWIM5, ABRAXAS1, SLC35G1, CDC42SE1, GTF2IRD2B, MOK, CKLF, KCNN4, UBTF, PMPCB, AZIN1, GREB1L, VNN1, ANKRD10, TTC39B, ENSG00000248128,
HNRNPH2, ELL3, SLC28A2-AS1, ZNF586, MRPS14, RBM48, IL11RA, CAV2, SIL1, PITPNB, CPAP, DMP1-AS1, AF111167.1, THAP2, TPRA1, MCF2L, ZNF319, ENSG00000245468, MON1A, ENSG00000233975, SURF2, AC011726.3, GAPVD1, MRPL38, ARHGAP22,
THSD4, ROGDI, COX5A, TYW1B, ENSG00000239899, DBIL5P, TNFRSF9, DEPDC4, AC005696.1, OSBP, DIRAS2, SMIM2-AS1, KIDINS220, SPPL3, RBM10, PHOSPHO2, UST, ZNF433-AS1, CD300LG, RDUR, TMEM223, AC005736.2, ENSG00000213866, ENSG00000253120, GDAP2,
USP35, AP001453.1, FUOM, SETD4, RGS3, ENSG00000237892, CEP57, GPC6, RPS7, DNAJB1, SPATA6, BAG6, SH3GLB2, MBNL3, ZNF576, ENSG00000225506, ARHGAP1, ENSG00000268784, MACF1, PRDM11, STPG2, VAMP1, BCL2L2-PABPN1, LAMTOR1, GCC2,
CYP20A1, STX18-AS1, L3MBTL1, AC068473.5, CDCA8, UBR7, NLRC5, HLA-E, ZNF397, ANXA5, CLTCL1, IBA57, RPRD1B, KIAA0319L, ARNT2, NCSTN, SENP7, HEBP2, PDXDC2P-NPIPB14P, SEMA3C, ATXN1L, TSNAX, DCTN5, ENSG00000280333, ENSG00000197912,
MIR31HG, ZNF426, HMBS, ADRA1B, NOA1, HAUS2, AC007728.3, LINC02709, TCF7, PDK1, NIPA2, DHRS7, HSD17B12, SRM, ICE1, ABCE1, AVPI1, ENSG00000251309, ALG13, CDIP1, THAP7, MINCR, LHFPL2, YWHAE, MGAT4A,
ENSG00000272524, RNMT, RAD23A, INMT-MINDY4, GTF3A, ABCB6, AC133552.5, RTN3, TJAP1, TMEM87B, MOCS2, GPRC5A, RAP1B, SLC25A5-AS1, SCMH1, CIRSR, ANK2, TBC1D19, LINC02733, RPS29, CFAP263, SNRK, GPR176-DT, ADA, PIR,
POLR3K, AL049569.1, DNTTIP1, TTK, RAD51D, ATPAF2, GSTCD, IGF1R, NUDT11, SENP3, GTF2B, SERPINE2, MRPS22, CNTRL, UBE2G1, ENSG00000254892, PIK3C2B, SLX4, CLIC1, ITGA10, PIN1-DT, SNTB2, AC096577.1, CDC6, ALG2,
NAGLU, ENSG00000224311, EP300, VPS26A, RCE1, RPF1, SLC33A1, TM4SF4, CISD3, TBC1D17, LINC03070, CCNB1, ENSG00000283485, LOC107986277, CNGA3, ENSG00000235911, ANKRD26, RIPOR1, ENSG00000260352, SLC35E2B, SNORD114-20, ENSG00000236021, TRAJ23, YTHDC1, NLGN2,
PAX9, SLC25A35, ZNF610, MT1E, PMS2, MRPS11, DYRK3, C16orf86, CFAP97, XRCC1, RAB32, LINC01629, TMEM102, LZTS2, PPIAP76, RNU1-19P, LOC101929269, SPOCD1, BLVRA, AC010196.1, LAMA5-AS1, COX5BP2, NBN, MPC1, CTTNBP2,
TM9SF4, LINC02729, SERHL, TMEM130, ENSG00000255606, HERC3, SPEG, AC092675.1, GLI2, MAGI2-AS3, ARHGAP25, BRIX1, TMEM64, ANKUB1, PXYLP1, ATP5MF-PTCD1, PCM1, CACNA1S, SLC66A2, BAP1, FOSL2-AS1, ENSG00000273155, MYO18A, ENSG00000254131, APEX1,
LYRM4, RPP14, LINC00570, ENSG00000281311, CD55, LOC105372435, FAM86JP, PCSK5, AC048341.2, LUC7L, FOXP4-AS1, CCDC24, COX8A, KRCC1, SLC67A2, RFX4, MIB2, OPN5, RBX1, SBDS, GPRC5B, CCNI, SAXO1, RAG1, DNAJA3,
COX7A1, NRM, NAT14, TOGARAM1, DYM, PIK3CD, USP13, LIPT1, KCNH4, ENSG00000267656, C8orf58, CCL26, ATP6AP1, ARF4, TNFRSF12A, PPP3CB-AS1, CREG1, SNX29, ENSG00000258186, ZBTB20-AS4, YIPF6, AC010761.6, PLXNB1, ARHGEF10L, ENSG00000259080,
ENSG00000261595, FUBP3, WSB1, CNIH1, MFAP4, SH3TC1, DNAJC4, SLC36A1, IFI6, DHRS4L2, FAM180A, FYTTD1, ENSG00000237945, PRH1, ENSG00000259066, FOXP4, AKAP1, AC079336.1, ENSG00000272523, ATXN10, MOCS3, CRIM1, ENSG00000256591, IL18BP, BMPR1A,
LOC124900439, RPS6KA3, MSH2, TBCB, TWF2-DT, LINC01322, ENSG00000227036, ENSG00000259349, AL034428.1, RAVER1, PITX3, GJC1, TET3, DOK4, NCAM1-AS2, ENSG00000154874, TALDO1, ENSG00000280194, TECR, SPCS1, AC022182.1, AC009309.1, ENSG00000234233, BEND3, CTPS1,
NHLH2, OTUD5, SLC35E3, NDUFV1, KCNJ8, SNRPA1-DT, AC009063.3, ASPSCR1, USP40, LOC107985876, C8G, LINC02324, JDP2, BECN1, ENSG00000231188, SNHG32, NOC3L, MCRIP1, ENSG00000226074, LYST, USP28, ENSG00000280157, AP000640.1, AQR, AADACP1,
AC090844.2, TFG, PCMT1, ENSG00000236617, MESD, E2F2, NFIX, AC063962.1, KLHDC10, ZNF519, MSL2, TVP23B, GRSF1, AC004895.1, RNU11, ENSG00000225806, CDR2L, STK17A, ENSG00000230821, CHTF18, ZNF17, DCAF8, LINC01011, ATL2, R3HDM2-DT,
TRPM4, HAFML, HNRNPUL2-BSCL2, MCC, AKAP2, JMY, ENSG00000133961, ABCB9, RNU6-883P, TSPAN19, SPEF1, APBA3, ZNF649, CDIN1, PAPPA, AURKBP1, ACOT8, HNRNPH3, MSANTD3, LINC02800, RPS27L, APC, ACTN1, SH3BGRL, C15orf40,
TDG, ADCK1, MMS19, TEFM, IGFBP3, PRDX1, ENSG00000227790, TSPAN3, LOC124906712, ITGA1, AKAP7, AGO2, ENSG00000229582, RXFP1, LINC02331, AC093904.1, MYCBPAP, AC005972.1, ATXN1, TMEM245, NDUFS6, ZYG11B, NUDT7, FAM185A, SH2D6,
ZNF446, SLC11A2, LINC02453, ENSG00000253320, PAN2, ST6GALNAC3, ATM, IFT54, CPEB1-AS1, PYM1, S1PR3, MTFR1, AL049794.2, ALDH2, ENSG00000223503, AC007405.3, PHAF1, TXLNGY, SDC2, ERAP2, NCLN, TMEM60, RASA4B, MUSK, H2AC14,
THAP11, NRXN2, A1BG-AS1, DAG1, ACTL6B, MIR4422HG, USPL1, UBE2V1, ABCF1, PJA2, ENSG00000272446, FOXC1, MIR210, MTAP, AC026202.2, MIR17HG, RPS6KL1, DES, LRRIQ3, AATBC, SCARNA2, CIART, LAS1L, LRRC75A, FRA10AC1,
TNFRSF10B, PPP1R3B, ZBTB45, SPATA2, SSR1, IER2, PPP4R2, DXO, ZFHX4, ENSG00000241456, BNIP3, KATNA1, EFHD2, ASB16, GLG1, MAP3K2, CLDN14-AS1, SESN2, UBE2V2, IDH3G, BANCR, RRS1, SYP, MCM2, LINC01816,
DNAJC8, ENSG00000226419, HOXB3, AL008635.1, FBXL2, POFUT2, LGR4, PIGH, LOC100505774, ENSG00000261220, PSMD14-DT, LINC00229, WDR5, TTTY14, RBFOX2, FGF14-AS2, TANK, AC027682.6, TMEM170A, LOC105374971, CTNNBIP1, ARID4A, CHST15, GDAP1, TNFAIP6,
SELPLG, GUF1, CD82, LCORL, CCDC125, AC105206.1, SLC25A1, CDC42EP4, TTLL11, ZNF264, MIR3188, IRS2, TNC, JPX, CKMT2, ENSG00000279992, CACNA1A, DHODH, ZXDC, FNDC1, LOC107985532, TIPE1, LINC02202, VPS11, ENSG00000260774,
TMEM62, RAB2B, ZNRF3, UBXN2A, ANKS1A, DMWD, PUS10, ASF1B, SLC27A5, ENSG00000272021, MICB, RNA5SP158, EEF1AKMT2, MIR5695, PCYOX1L, ENSG00000261067, MAP3K7, NENF, PUM3, ENSG00000271196, ENSG00000206417, STAT5A, PKN2, GSK3A, PPM1H,
PEBP4, ITGB2, ARMC6, LTV1, SLC39A3, HERC2P2, CDC37, RPS13, POU2F2, ITGA9, SARS1, TMEM126A, USP8, DUSP15, PALS2, ENSG00000181741, KIAA0586, DHX36, CYP17A1, SIAH1, RCN3, TANC2, ENSG00000273217, LINC01016, ZNF365,
CTSZ, HMGN2, TCERG1, ARPC3, DLG1, AL132857.1, TUBB, ANKRD13D, LRRTM3, NDUFV2-AS1, VTRNA1-2, ENSG00000279482, ENSG00000262470, ENSG00000280040, SH3BGR, YWHAZ, ADAMTS12, CYREN, ENSG00000227946, GPN3, SLC20A2, SLC4A11, AC068831.6, ENSG00000227262, CEP192P1,
PKMYT1, FANK1, HDAC4, HDAC5, RIOX2, NCOA6, MIA2, AC083900.1, MTMR9LP, MARVELD3, C1orf198, FTCD, TMEM50A, ETFA, PRKAG1, KCNIP2, ENSG00000223841, RNF149, SNRPD2, ENSG00000273812, PCBD1, GGH, GAL3ST1, ME3, CYP2R1,
ENSG00000269139, ENSG00000257252, ELN, CPEB4, RNU6-178P, SERINC3, AP2A2, IPO9, TMEM39B, ENSG00000258457, SLC2A14, ALAS1, LINC01972, ADISSP, GPC1-AS1, ZNF34, PLEC, ENSG00000277466, HIVEP3, USP34, CMTM7, MRPL24, JPH1, AXL, AKNA,
MIR638, ZNF169, CASC11, COL15A1, RIC8A, NDC1, AP000944.1, VILL, MIR193A, NT5DC1, SENP8, ENSG00000259164, H6PD, SPG21, GAPDH, ENSG00000230021, ENSG00000226048, ENSG00000197099, UBE3B, BACE1, RPS19BP1, C2CD5, RNU6-89P, ENSG00000260018, MPI,
ENSG00000255073, RPL13, FGL2, PCDH18, GLT8D2, INSIG1-DT, LARGE1, ERCC4, ARV1, RHOJ, ZZEF1, CATSPERD, BICC1, MAPK10, ENSG00000232855, ILF2, PCID2, ENSG00000234281, RAB5A, SIN3B, IRAK1, MYCBP, ENSG00000261002, FIS1, RNU6-433P,
SH2D4A, ZNF77, ATP6V0E1, FGFR4, AC017104.1, USP31, RPS6, ZNF738, ANKRD18B, CHRND, GEMIN7, LDHB, GCA, DNAJC21, VAMP4, MISFA, MIA2-AS1, AC097372.1, ENSG00000251802, SACS, TSPAN7, TRIM35, GLA, SPATS2L, CISH,
MRPL18, LIX1L-AS1, AC008991.1, PARP1, INO80B-WBP1, STEAP2-AS1, PPFIBP1, USF1, SLC39A6, AC005837.4, DENND4A, ABHD14A, C1GALT1C1, WDR37, AC112721.2, RNU6-833P, AC097461.1, STRADB, DDX46, ENSG00000281010, SPTB, PCF11, RABGEF1, PIAS1, RHOBTB1,
CRYZL2P-SEC16B, KAZALD1-DT, ANKRD13C-DT, UBE3A, C4orf46, NGLY1, SEPTIN7P13, AGK, BMF, NSMF, RNF207, BBS5, TTC24, CNTROB, ENSG00000206549, FREM1, COPG1, PSMD7-DT, VRK3, AC109479.3, CCDC141, KCTD2, RWDD3, ENSG00000259546, TTLL1,
FAM87B, RELB, NAV3, PITPNA, AC010654.1, TNNC1, NDUFS4, LINC00862, ENSG00000156273, RN7SL382P, SNORD60, DNMT3A, LINC00467, ADAMTS15, ENSG00000272772, ENSG00000262001, FGF2, ENSG00000232454, NOL8, DAB2IP, CTBP2, WDR89, XRCC3, AC084876.1, ACVR2A,
SLC25A23, KLRK1, LAX1, FUS, CDK16, ZFTRAF1, KTI12, PURB, CPZ, CYB561D1, SLC12A9, MIR657, KLF15, GABRE, NACAD, IGF2, SMYD4, MELTF, LINC01547, ENSG00000274605, EIF2AK1, LRIG3, TAF6, RAB4B, TCTN3,
RUFY1, ENSG00000230641, LMNB2, BRPF3, POLM, POLG-DT, FAS, CYB5B, SPTBN4, LOC124903398, ZNF571, PPIL6, JPT2, POU2F1, CIDEB, NUDT18, TMEM143, PRODHLP, MIX23, ENSG00000231441, HSPB6, MPHOSPH10, TSACC, LINC03100, NXN,
CCNQ, LRRC27, PMM1, MICAL2, TUBD1, ZNF821, SPDL1, NSMCE1, KNL1, SLC71A3P, NOLC1, PROS1, ENSG00000269145, AC009955.2, MRPS17, CEP131, IQGAP3, ARID4B, NME6, TPRKB, ENSG00000260101, RDM1P5, ENSG00000281162, TGFA, SRRD,
ABLIM1, DUSP8, MSANTD2-AS1, NRF1, ENSG00000280187, SUGP2, PCGF3-AS1, ENSG00000277981, EHMT2, LYRM1, ULBP3, MIR942, GCC2-AS1, ENSG00000124224, AL732314.6, ENSG00000263917, PCGF2, DLX4, ENSG00000163602, STX1A, ENSG00000272921, AC009743.1, SECTM1, APOOL, ENSG00000278513,
EFCAB14, MACROD1, HSPB2-C11orf52, ZNF331, COX7A2L, NBPF25P, CYLD, FO704657.1, ZBTB14, LAD1, KCNMA1, SNX11, RUNDC1, MSANTD4, ENSG00000252211, ENSG00000200084, RNF31, CD63, TMX3, WAPL, FRMD3, DUSP1, PTBP3, SEPTIN4-AS1, ETHE1,
WDR20, APOL4, ENSG00000256721, CNPY4, UBAC2-AS1, DAZAP2, FCHSD1, DCAF17, AL031275.1, STMN1, GNB2, MIR6781, EEA1, HIGD1A, ENSG00000236677, DAD1, TMEM248, USE1, SMARCD2, ANKRD27, STT3A, ZDHHC20, ENSG00000249085, MIR4515, CIBAR1,
NALT1, DISP3, REPIN1, LINC01133, RNASEH1-DT, CFAP100, EN2-DT, RFX8, AC010735.2, PICK1, TMEM44, NAA30, RADX, TRABD-AS1, ACTR1B, RTL10, TCTN1, CENPC, FEZ2, OGFOD1, FPGS, YAE1-DT, ERP44, PDF, ENSG00000280046,
EPHB4, SDHAF2, RNU6-494P, SP6, RBP2, WDR64, ITGB1BP1, BTBD10, YIPF7, ENSG00000255958, FLNA, CAV2-DT, RALGPS1, SDHC, ENSG00000188223, ZNF736, FAM149B1, AC092757.3, C9orf78, TDRD7, ASCC2, XKR9, MTERF4, TP53INP1, PKD1P6,
AC009133.4, ZDHHC4, RPS4Y1, SEPHS1P6, PPHLN1, ENSG00000214265, GSR, LCTL, PHF7, CSNK1E, NIN, ENSG00000260170, PRIMPOL, MIR9-3HG, PIAS3, BMP2K, SLC66A1, LTN1, VTRNA2-1, SELENOK, MTRF1L, MIR2114, ANKRD34C-AS1, MZT2B, ENSG00000236255,
TERF1, VAC14, RNF166, REXO5, IGFBP7, MIR4665, UNKL, SERBP1, DEPDC5, NR2F6, RPL18A, ZFAND6, MINPP1, RBM12B-DT, ZNF385A, TBC1D9B, NUP42, GALK2, COA6, SPINT2, AC104116.1, FUT3, WIPI1, AC005785.1, PACS1,
SNX7, TBL1XR1, ENSG00000205622, POLR2L, EFNB1, ST3GAL2, REXO2, ENSG00000224727, CFL2, ENSG00000223485, PATL1, MLF2, POGLUT2, CAPG, ANTKMT, LINC03011, SCRN3, ENSG00000260702, AMZ2, PPP1CB, ENSG00000213904, ZMYND11, ZNF625, NABP2, PLCB3,
ADNP2, PHACTR4, GH1, AC084871.1, HASPIN, DHX29, RNU4-11P, UFSP1, SKA2, LINC02261, RPS19, AC010327.5, EMC8, HP1BP3, NOVA1, PTPRN, CNTLN, CARD10, VIM, LIN7C, ENSG00000262097, CYP1B1, MAD2L1BP, BCL7B, RHOC,
ASAH2B, MIR4492, CIAPIN1, GTF2E2, FLVCR2, GPR155, RFK, CDK20, CLSTN1, GRIN3B, TPD52, SH3BP2, CDC42EP3, COTL1, AL358790.1, ENSG00000231933, MAP6D1, MIPOL1, BBOX1-AS1, LAMP1, XPA, MPDU1-AS1, SLC4A8, PDZRN3, ZC3H15,
CALHM2, SRI, LRRC17, CT75, AGO4, CNNM4, AQP7, IRF2BP2, MIR1915, RTKN2, ERICH6, PSMC4, ENSG00000278982, RBMS3-AS3, STOML1, WASHC5, LRSAM1, ENSG00000271680, PRKAR1B-AS2, RAP2A, ZNF557, TSR3, FLRT2-AS1, ATP6V0A1, BAZ2A,
ANKIB1, GRINA, YTHDC2, NFIA-AS2, PDE7B-AS1, KAT14, VEZT, TCF7L1, NEMP2-DT, BTN3A2, USP6NL, ZNF513, SOCS3, ENSG00000280247, DNASE2, MATCAP1, TNRC18, PPP2R3C, RASSF1, LOC105370781, MTFMT, CCT3, ATL3, RCCD1, SCARNA17,
CHMP6, BHLHE40, EGR2, PRIM1, ENSG00000227438, DIABLO, LOX, TSPAN9, PHLDA3, MAPK3, C11orf24, ENSG00000271938, ENSG00000235010, AP000432.1, PPP1R16A, DNAJB5, MACO1, PIP4P2, KIF20A, ANKRD19P, PRICKLE3, ANAPC5, RSRP1, HPS3, PJVK,
TRIM54, NHEJ1, HHATL, ENSG00000225216, ESM1, SFPQ, JADE3, CT66, DGKE, ZNF880, ZNF592, MIR27A, RPS20, SLC37A4, YPEL5, TCFL5, LOC101927557, ENSG00000283143, LOC100507250, FANCD2, HOOK2, WDR33, CSRNP1, POLDIP3, RPL19P14,
GLTC1, NR2C1, SEC16A, YBX1, NOP56, TRIB3, TLE6, INPP5E, BIVM, VWA8, TPBG, ENSG00000280154, EPC1-AS1, WWOX, NDUFAF7, LINC03015, GOLT1B, LAMTOR2, GRPEL1, BRAP, SPRED2, NEDD9, AC051619.6, FAM86B2, ENSG00000175170,
SLC41A1, MAZ, LRFN3, MIR5092, METTL4, LOC124909376, LINC00460, FKBP14, AC103925.1, NEIL3, ENSG00000279569, MEI1, PSMC5, ZNF341-AS1, SNORA57, NDUFA11, WDR90, C4orf54, RUVBL1-AS1, NDRG2, EIF2D, PLEKHM3, ACAP3, AL139099.4, TMEM9,
MAP3K3, RPS6KA2, AC109347.2, AC008080.3, GRK5-AS1, FMNL1, BBC3, COMMD5, PER3, LINC00240, MST1, ZNF460-AS1, HSP90B1, FABP5P5, ZNF212, VEPH1, TBKBP1, RPL7A, ENSG00000248235, PARD3, LRRC28, CPA4, AL356488.2, ELOC, ZBED11,
CTSD, MSN, VWA1, HRCT1, ENSG00000278144, MXD4, SKI, MIR548H3, ATP5MJ, CBL, SEC24A, RPS6KB2, MYO1B-AS1, TRAPPC11, AADAT, WDR55, FADS1, PANX1, P4HTM, ENSG00000213888, ENSG00000255465, ABCA17P, RELL2, BLTP2, DNAAF2,
ZC3H6, PEX6, MGST1, THRA, RBM28, GIPC1, ENSG00000268133, LINC01228, TCF19, SETD6, ANTXR1, TMED9, PAQR4, PAFAH1B2, LINC01775, HAGHL, WNT5A, EIF4E2, ICAM3, AC009570.1, FAM20C, MATR3, SCAPER, ENSG00000260650, FERMT2,
CHCHD2P1, ZNF19, ATXN7L2, CCDC66, GPHRA, TMEM198, IL34, GJB2, CACNA1G, STK17B, ENSG00000267530, CASP8, LYSMD3, AC090617.2, SLFN12, ENSG00000228082, NR1I2, PCDHGB7, GNA12, MIF4GD-DT, RP2, TLE4, ENSG00000260565, SPATA7, CAPS,
RNA5SP243, MEF2D, COA3, AARSD1, NEDD4L, C8orf44, METAP2, NPR1, LSP1, MRPS6, LOC102723896, CACNB3, CAPNS1, MYO1B, NR3C1, COL6A2, SIRLNT, RCOR2, AC100791.3, PIK3CD-AS2, RAB24, ENSG00000272657, COL5A3, EHD4, RORC,
MT-TC, ENSG00000279613, CACUL1, LOC105373888, C19orf47, NDUFA7, THAP12, C9orf43, UQCRFS1-DT, TRIM21, RNU6-411P, PLPP5, ENSG00000266441, ENSG00000272762, ENSG00000251445, SOD1, PAK4, HIBCH, KIAA1143, ESS2, VBP1, MIR1289-1, NOXA1, SLC20A1, IWS1,
LINC02268, CETN3-AS1, ABCB10, RAET1E, RN7SL525P, NTAN1, ZNF577, SFTA1P, PITX1, RAB37, BCR, TATDN3, KCTD17, AC135050.4, RPS6KA2-IT1, CCHCR1, CLN3, INTS6-AS1, FEM1A, BAG4, TTL, FBRS, CHSY1, BANP, ENSG00000225742,
ZNF706, MRPL58, ARHGAP31, ENSG00000270136, RAB10, HSBP1, CPQ, SNHG26, AC087623.3, RWDD2A, ITPA, RABEPK, AC016831.1, PPP4R4, PPP1R3E, AL138762.1, CWC15, MYO9A, C5orf22, NAE1, AATF, GDF6, NATD1, CCDC180, TTI1,
THNSL2, TMEM160, TSNAXIP1, RPS24, MIR4421, RPLP0P2, TOR1AIP2, ZSCAN5A, PDE4DIPP6, SERP1, DMPK, GPR153, NQO1-DT, EDEM1, ENSG00000231584, LOC105373418, KCNJ15, PCSK7, SFXN5, VEGFA, ESYT1, CISTR, FGF7, CASP4, TAF1A,
PRUNE1, ENSG00000233117, HS3ST3A1, SLC19A1, ENSG00000227227, PPP4R3B-DT, AP000769.2, ENSG00000261420, ITPRID2, PTGIR, TTPAL, ZFHX3-AS1, ENSG00000270764, TSNAX-DISC1, AC245052.1, CELF4, MICOS10-DT, BAZ1A, GALNT11, AL136361.1, FHAD1, ZNF511, FADD, TRMT1, IFT52,
FLYWCH1, SLC26A11, RPS5P5, RPL8, EDF1, LINC02518, SH2D7, LINC02265, XKR8, CHD1L, MRTFB, EML3, LINC03062, UFSP2, INTU, GDPGP1, HMGB2, ENSG00000269038, BCKDK, ENSG00000246263, TMEM59, TMTC3, MRPL1, PDCD4, MKRN2,
ZNF335, LMO7-AS1, ALKBH6, SLC2A11, PIGM, ENSG00000258993, CSAD, POLR3B, GFM1, SLC15A4, ENSG00000256861, LCOR, TNRC6C, ENSG00000200966, CDV3, AC025165.5, ENSG00000266149, RNU6-22P, AC009097.4, SBK1, USP15, RNA5SP180, RPL23AP21, ATP6V0A2, IFITM3,
AC007671.1, CTU1, PLEKHA6, NDUFA6-DT, JUP, CYP11A1, PTGR1, AP001107.5, SNX32, ENSG00000268790, KMT2C, TMEM212, TLL2, SMIM15, SUDS3, CFAP74, TBC1D10A, DLG5, PRDM16, FBXL9P, RBMS2, LLGL1, ENSG00000244573, CRACD, ECHDC2,
TMEM18-DT, ENSG00000250349, LOC105369911, PIP5K1A, CNBD2, TPD52L1, DNMT1, CUX1, NCOA7, PARVA, MBD6, PSEN2, CTU2, ENSG00000231362, FOS, CHST11, LIAT1, PTPRU, MIR1282, LINC02172, RNF216P1, CITED4, PRMT5, ENSG00000274884, ENSG00000199927,
FAM117B, RPTOR, LMBR1L, SIAH2, UMAD1, NFATC4, DNTTIP2, CCDC8, H2AC8, HYPK, HTRA1, ENSG00000269921, TCHP, USP2-AS1, SNX33, H2BC6, AL139246.5, PCBP4, DNAJC19, PRKAG3, MCM7, FAM171B, PKD2L2, RASSF5, LINC01585,
ACOT7, PHPT1, FRYL, LRRC75B, SMAD4, WDSUB1, UTRN, WHSC1L2P, LOC124906892, RPE, COSMOC, ENSG00000145075, SNU13, ZNF85, RASA3, TTC21B, C12orf57, ENSG00000283151, EIF4E, DUT-AS1, ODAD1, ACAA2, ZNF717, AC025287.2, KAT2A,
ENSG00000228750, MIR1245B, FHIP2B, VRTN, ENSG00000244286, TTC31, DDX19A-DT, SAP30L-AS1, ZNF792, FOSL2, ARID1B, LEMD1-AS1, PPP1R3D, ENSG00000225762, JMJD6, PDHA1, PAIP2, BBS7-DT, AC010997.3, AC026691.1, AC105020.6, TSR2, ZNF367, LINC02739, CHKB-DT,
SPACA6, SLC33A2, AC010336.1, GSKIP, TTC28, H1-10, TANGO2, MRRF, TNPO1, AEN, MALRD1, ATP1B1, RECQL5, ENSG00000249240, AC084082.1, CYB5R3, ENSG00000228903, MANEA, DUSP12, LOC124900637, HIP1R, RGS6, POLR1A, ACKR2, MRPS31,
HDAC9, ZAR1L, ASMER1, QDPR, PITRM1, PRKD1, CALCOCO1, ENSG00000279171, TMEM11-DT, SPIN2B, RUVBL2, SCFD2, DUSP6, IGSF8, GAL3ST4, ADCY3, UBA6, HES6, RAD51, LURAP1L-AS1, ULK1, CDKN1B, AC074212.1, LINC01535, AC064807.3,
ELMOD2, PRPF40B, PORCN-DT, ACAP1, DDHD1-DT, AMOTL1, DGAT2, NCAM2, RP9, LPXN, SNCG, GALNS, PPP1R14A, NAA60, HHAT, TTYH3, SHISA5, FNDC5, RSBN1L, SLC6A15, SUMO1, MTARC2, EMC1, STK32C, ESF1,
TMEM9B, CPSF2, FLVCR1, UVSSA, IFT70B, RAB27A, APC2, PGRMC2, RPRD1A, PSMG3, NDUFS3, LRRC24, ENSG00000235420, TMEM101, URB1, AL353708.1, AC120024.1, CCT8, SRGN, GLRB, AP000757.2, ZNF554, ISG15, ARHGAP19, RPL12,
MGAT4C, ENSG00000259054, LIN37, ARFIP2, PLEKHF2, GRAMD4, SUN2, KMT5A, COL12A1, CD164, YARS1, SUPT4H1, LOC101927344, STK25, MYPOP, IL1R1, AC083880.1, AHNAK, NCAPD3, NFKBIE, TNFRSF8, GNAS, GPS2, STRN, ZNF470,
PPP1CA, ENSG00000275839, FOSB, LINC01619, CCNY, CNTD1, MXRA8, WDFY3, TPTEP1, VPS37D, EPHB1, AC006566.1, BCAS3, NDUFS5, AC087392.5, UPF3B, MIR4734, CHCHD7, ENSG00000258728, ENSG00000278324, CIMIP5, LANCL2, ZBTB1, ZNF816, FAM3C,
EIF4A1, ZNF532, ENSG00000241143, ENSG00000235790, LARS1, CCDC192, FTSJ3, GLI4, AP001267.1, ENSG00000224128, KCTD16, ENSG00000283266, BCAR3, EEF1D, RNF20, ARFGAP1, GGA3, UBE2E2-DT, AHCYL1, SERTAD2, AC004908.2, AC020978.4, ZBTB9, RNU6-1039P, ENSG00000214439,
ZFP36, VAX2, ALKBH3-AS1, EME1, TYW1, CPNE4, ENSG00000233246, BLTP3B, HOMER2, ZNF471, ZEB2, CRYBB2P1, KCNJ11, SIGMAR1, SGTB, ZNF8-ERVK3-1, COPRS, TGIF1, PCCB, FAM174C, FLJ33534, TSR1, C19orf81, NFIA, DSCAML1,
KIAA1958, AC016738.1, RBBP4, MMP3, SPAST, LOC401703, CTDSPL2, HSF2BP, HEATR5A-DT, ENSG00000251508, WFS1, ALG1L9P, NDUFC2, THBS1, ARHGEF28, PRR11, ATP8B2, SPA17, KANSL1, ADSS2, ZNF252P-AS1, AHSA2P, TBC1D31, HSPA14, ERG28,
AC020659.2, TEX261, ENSG00000261717, ENSG00000221514, PTRH1, SND1-IT1, HDAC1, MUSTN1, ARRB2, PEX2, GAS1RR, C1QL1, SAMD4A, LINC02482, ADAMTS4, CDC45, GBP5, CCDC121, IDUA, ENSG00000249141, LACTB2, DGKH, HMGN3-AS1, ENSG00000260729, TSNAX-DT,
LINC03143, SMCO4, ATF6-DT, TLE1, GOLGA3, SDHAP4, OSBPL6, POT1, UBR4, CPSF7, ENSG00000280302, HACL2, ATP5F1B, C9orf40, PCDHGA12, STK11IP, CRYZL2P, CGAS, ENSG00000242242, SLC41A3-AS1, CLPB, JAGN1, CDC34, ENSG00000237193, NHSL3,
GART, SNHG1, CD72, ADRA2B, TRIP4, LINC01144, SEM1, ENPP1, LLPH-DT, FASN, AL583722.1, MT-CYB, DCPH1, ZBTB7A, H2AC12, NRAP, ENSG00000239969, TMEM200A, HEG1, ENSG00000225446, CPNE8, LRATD2, DHX8, NEMP1, SBF2-AS1,
NOD2, RNU4-41P, LINC02391, POLG2, RPL23AP7, AC019254.2, REST, ZNF562, CCDC14, ENSG00000267321, RBBP8, KRABD4, TRAFD1, CCNG2, SH3GL1, LRP1, PLEKHG3, CASTOR1, Z98752.4, ENSG00000233868, CETN2, DUSP10, AC006116.9, CRTC2, SPCS2,
FSD2, AC005342.1, AC007496.1, UCKL1, UIMC1, SOX12, ATL1, BBOF1, STK11, NEO1, RLIM, ENSG00000225039, ENSG00000234509, LOC124904631, TRAC, EIF2B2, CTBP1-AS, BLOC1S5-TXNDC5, CDIPT, HLF, ENSG00000227925, PADI1, NPHP1, SPON2, YBX3,
EEF2K, ENSG00000203497, DENND10, AC024909.1, ALDH3A1, LMAN2L, DYNLT4, OGFRL1, ENSG00000230309, ACSL1, USP46-DT, ANKRD42-DT, USP2, ENSG00000273345, EWSR1, DMTF1, AL031670.1, ENSG00000196096, RPL31, ATP1A4, DSTYK, ANKS3, MIR5696, CDC42BPA, RABGAP1,
CDK5, PRRG2, LOC93429, ZKSCAN5, RIMKLB, LOH12CR2, TBX3, BAX, ICMT, ABCA15P, AC005479.1, SNX30-DT, ATP2B1-AS1, CFAP69, RESF1, IFT140, APAF1, GDF5, TXNDC11, NUDC, FSD1L, ENSG00000236008, HEXD, DHDDS, LOC124907725,
GHDC, COL25A1, GAS2L1, FDFT1, USP3, AC092279.1, LOC105374171, TTF2, STAT5B, TBC1D10B, BARD1, ATOSA, ATF5, ALG5, DIS3L2, MIR4536-1, ENTPD1-AS1, LDOC1, SMARCD3, SPAG8, HECA, IQCC, UFC1, NDUFS8, AVL9,
VPS9D1, NFATC2IP, ENSG00000280050, NFIL3, ANGPTL2, KCNS2, PLEKHB1, ENSG00000232422, R3HCC1, TOR3A, TCEAL3, ENSG00000228616, NUP160, KLHL26, TMEM65, CYB5R4, CENPK, ARSD, HBEGF, TATDN2, EIF2AK3, COG5, MARCHF4, DNMBP, CTNND1,
PRDM4, TENT4A, AP003419.3, ENSG00000269388, NUP93-DT, FAM120B, TXLNB, TBL2, ATP11C, KCTD21-AS1, CEP152, ENSG00000245281, KCNS3, SPTY2D1, PET100, CD59, HDDC3, ENSG00000280893, ENSG00000272081, BCDIN3D-AS1, DGKZ, S100A16, LINC01460, BCDIN3D, MOB4,
DIAPH3, LRRC37A3, EI24, DUSP14, ENSG00000255427, TRPT1, TRAIP, FBXL13, ENSG00000226239, FBXL19, KLF10, NRBP2, SLBP, MRPL10, LOC105374780, CCDC12, MTREX, LIN52, EEFSEC, PLXNB2, CLSTN2, METTL13, CSNK1A1, CKAP5, RNA5SP22,
SMAP2, ENSG00000283155, PTER, ZCRB1, OAF, PRELID3A, BUB3, OBSCN-AS1, ZNF92, AC062004.1, LOC102723690, TMEM42, PLPPR2, NECAP1, TMEM94, CFAP418-AS1, RAPSN, PPAN, MYO1H, NOP14, EXOC3L4, HEMK2, ENSG00000255292, AC025370.1, MIR4425,
GUSB, DHRS13, METAP1D, CLTB, SGCG, EIF2B1, PLD1, DAB1, ENSG00000272438, TJP3, ENSG00000272205, KCTD6, DEK, ARPC4, SEZ6, PDIA5, TAMALIN, RTL6, IHO1, WDFY2, TOMM7, GLIPR2, WDR54, AC012442.2, MIR210HG,
AC011495.3, ENSG00000280303, SOWAHC, FAM171A2, SAAL1, MLPH, ENSG00000260371, ZSCAN12, ETNK1-DT, MYL12A, ZNF569, ENSG00000223797, LOC107984643, INTS12, ENSG00000234535, H3C12, AC007638.1, LINC01204, TRAPPC9, PRKCSH, ILK, SLC2A5, RNFT2, DENR, SUCLG2-DT,
NFIA-AS1, PIGW, GATB, BATF2, GDF9, KAZALD1, MYH2, CHST14, C10orf143, CCDC9, CDC5L, STAG3, NUBP1, AC011815.1, OPA1, ENSG00000230910, GPR21, SEC11C, HCN3, PNPT1, MCM8, RNU4-1, GALNT5, CHIC2, ENPP2,
RN7SL41P, KGD4, MAP3K4, RFX5, WDR86, ZDHHC21, NBEAL1, PEX10, RHBDL2, LINC01776, PRKCZ, CENPE, NCOA4, MAP3K6, TSPYL4, HMGB1P35, NBPF19, ZNF514, TMEM161A, IKBIP, AGBL5-AS1, LOC124902477, SCO1, RAD17, ATP8B3,
SGSM2, CSF2RA, ADAT3, ADAMTSL5, MBP, LRRC49, SLC35E4, CRYGN, RPS4X, ZNF773, ENSG00000111850, SLC31A1, TMEM250, AC092810.3, SEC61B, CXorf58, NCR3LG1, AC084018.1, ZCCHC8, CBX3, TTLL6, AASDH, DCBLD1, TP53, COMMD1,
COG8, TMEM107, EIF2AK2, CSKMT, CCDC34, MPLKIP, MXD3, GADD45B, OXNAD1, UBL3, GOLGA4-AS1, PTGS1, CLEC2B, LINC01350, PLEKHG5, ATP5MG, ENSG00000266824, MIR4453HG, ENSG00000248275, ENSG00000255234, NUCLEOLIN, DTNA, GTPBP1, ENSG00000257622, PLEKHM1,
CYP2J2, RIDA, SLC25A30, PLEKHH2, SIK3, ENSG00000262660, CDC37L1-DT, AP1S2, PON2, CFAP251, WDR91, HDAC6, PSD3-AS1, NEGR1, AL117332.1, AC091962.1, GOPC, M1AP, PI4KA, STARD6, CRIPT, CDKN2B, FAF1, ENSG00000273674, ATG16L1,
POLDIP2, PPP5C, AL590714.1, GASK1B, ENSG00000270299, Telomerase-vert, EVC, H1-0, PTEN, MRTFA, SNURF, OGFOD3, PLPP3, ENSG00000224505, WDR13, RASSF8, DTX4, LOC124902453, BMS1P4-AGAP5, DNAJB12, NUF2, MCCC1, CDC7, ALDOC, CRIP2,
PRCD, RPS27AP6, KIF23-AS1, NXF1, NME3, ZNF12, ZNF432, MT-ND4, KHK, LPCAT3, GAB1, TBX2, BROX, RPH3AL, DCAF11, ENSG00000279476, PSMD9, MED29, ZNF442, BPNT1, SLC38A4-AS1, RPS21, SNORA48, ITSN1, ENSG00000253390,
FADS3, STON2, DNASE1L2, LMO4, H2AC10P, AC136475.5, ENSG00000231170, MIB1, MGMT, DOLK, ACO1, MARCHF2, AL049597.2, CNOT4, AL162591.2, MITF
